Organism: Staphylococcus aureus USA300
Source: iModulonDB, dataset staph_precise165
Method: independent component analysis of an RNA expression compendium
Expression variance explained: 0.36%

Member genes:
- argH (USA300HOU_RS04765): argininosuccinate lyase [Amino acid transport and metabolism]
- argG (USA300HOU_RS04770): argininosuccinate synthase [Amino acid transport and metabolism]
- glnQ (USA300HOU_RS09925): amino acid ABC transporter ATP-binding protein [Amino acid transport and metabolism]
- arpJ (USA300HOU_RS09930): ABC transporter permease [Amino acid transport and metabolism]
- USA300HOU_RS11770: membrane protein [Function unknown]
- nrdG (USA300HOU_RS14195): anaerobic ribonucleoside-triphosphate reductase activating protein [Post-translational modification, protein turnover, and chaperones]

iModulon: ArgR iModulon
Regulator: ArgR
Function: AA/Nucleotide Metabolism
Category: regulatory
Overlap with the known regulon: precision 67%, recall 25%
